ALDH1L1-AS1
Homo sapiens, Enrichr library lncHUB lncRNA Co-Expression

Set type: genes whose expression correlates most with the named gene across public RNA-seq samples
Resource: https://amp.pharm.mssm.edu/lnchub/

Genes (100):
A1BG, AADAC, ACSM5, ADH1A, ADH4, ADH6, AGMO, AKR1C4, ALB, ALDH1L1, AMBP, ANG, ANGPTL3, AOX1, APCS, APOA2, APOA5, APOC1, APOC2, APOC3, APOC4, APOC4-APOC2, APOH, APOM, AQP9,
ASGR1, ASPDH, C17orf100, C4BPB, C8A, C8G, CA5A, CCL16, CFHR2, CPB2, CPN2, CYP27A1, CYP2C9, CYP8B1, DCXR, DLEC1, DPYS, ETFB, F11, F12, F2, FTCD, FUOM, GAMT, GCKR,
GLYCTK, GOLT1A, HAAO, HAO1, HGD, HJV, HMGCL, HP, HPD, HPR, HPX, HSD11B1, HSPB9, IL27, ITIH1, ITIH4, KLKB1, LEAP2, LECT2, MASP2, MAT1A, MLXIPL, MST1, NR1I3, NUDT7,
OSGIN1, OTC, PIPOX, PLA2G12B, PLG, PON1, PRAP1, PROC, PXMP2, RBP4, RGN, RIDA, SARDH, SERPINA10, SERPINA4, SERPINC1, SLC13A5, SLC27A5, SMLR1, THPO, UGT1A4, UGT2B10, UGT2B4, UPB1, ZNF511-PRAP1
